Organism: Homo sapiens
Source: Probes & Drugs

Targets (5):
- FTL (ferritin light chain): biochemical pActivity 4.9
- GAA (alpha glucosidase): biochemical pActivity 5.1
- KMT2A (lysine methyltransferase 2A): biochemical pActivity 5.1
- LMNA (lamin A/C): biochemical pActivity 7.3
- MEN1 (menin 1): biochemical pActivity 5.1

Compound: PD228297
